Transcription factor: ZNF394 (zinc finger protein 394)
Species: Homo sapiens
Database: ChEA3 tissue library, breast
Content: genes co-expressed with the factor in samples of this tissue

Co-expressed genes (300):
GS1-124K5.10, AC007327.6, CTD-2062A1.2, AC130360.7, NWD1, CTD-2576D5.2, TEX29, RPL31P58, RP11-673E1.3, RP1-179N16.3, RELL1, SLC41A1, ATP5MFP6, SPATA31G1, CTD-2576D5.3, ENO1P2, EOMES, JOSD1, FCF1P1, FAR1P1, SERPINB9, FCHSD1, NOD2, SON, NBPF8,
RC3H1, IDI2, SNRPFP2, KBTBD6, RP11-163E9.2, WASHC2EP, AL353898.1, RP11-723C11.2, DLGAP2, ELL, RP11-525G12.1, OGFOD3, DNAJB13, RPL23AP6, GU182351.11, EDRF1, UBE2D3P2, FDPSP4, RP11-115C21.4, RPS20P15, HNRNPCP4, IL21R, PNRC2, RP5-1041C10.3, RP11-1174L13.2,
RAX2, PANO1, CCDC197, MTMR14, ING3, KIAA0513, MRPL53P1, FHIP1B, RP11-474L11.5, BRAF, RP11-334A14.2, TRIM51DP, CCDC136, RPS26P34, ATP7A, RP11-324J13.3, TRIM51G, FNDC8, GTF2F2P2, ZNF92P2, AC003045.1, HMGB1P25, AC016831.3, COX6B1P5, FAR2P3,
RPS15AP32, RP11-149F8.3, TRGC2, RP11-296P7.4, NDUFB4P2, RPL23AP35, KIR2DL4, TMBIM7P, RP11-403N16.5, HLA-DRB7, CTD-2501B8.1, FRAT1, HNRNPCL1, RP11-119H12.3, RNF166, BCL2, BCRP7, ADH7, RP11-678L1.1, RPS10P20, AC007279.2, SERPINI2, RPS28, SAMD3, AGGF1P3,
NXNL2, IGLVVI-22-1, UBE2V1P1, RP11-296E7.1, RP11-271C24.3, ATP5MGP2, GRAMD4P7, AMMECR1, RNF216P1, ZSCAN16, QRSL1P3, RP11-288G3.3, ARHGAP10, RPL23AP64, YBX1P3, LA16C-431H6.6, AC010733.5, RP11-409K20.7, NMRK1, RGPD3, POLDIP3, RPL21P134, RP1-59B16.1, RPS4XP9, SATB1,
CTD-2102P23.1, ST6GAL2, AC009065.1, RPS26P47, NLRP6, UBR5, RP3-393P12.1, SIGLEC10, RP11-225N10.3, TTLL13, NLRP11, C12orf43, ANKRD18CP, CTD-3233P19.8, LGALS9DP, ESS2, FASLG, RP3-417G15.1, CTC-340A15.1, FTLP2, RPS24P6, HNRNPCP8, YBX1P6, PDXDC1, RP11-52B19.10,
TRGV5, IARS2P1, OR6K1P, KLF2P4, ZFP82, MYL12AP1, PAF1, RP11-65N13.6, BRAFP1, IFT56, IGHV1OR15-3, ZNF442, GAPDHP39, RP11-849F2.10, CCL3, RP11-7F17.1, HLA-DPB2, SETP17, FAM117A, ZNF849P, CTLA4, AC009362.2, CTD-2561J22.2, SFR1, IL9RP3,
RP11-25H11.1, RPS28P7, HLA-DPB1, RP11-57C13.5, CTD-2525I3.8, TRBV4-1, CTD-2313J17.3, MARS1, CTC-543D15.1, FAM197Y9, CAVIN4, COQ10A, CTD-3105H18.14, RP11-10F11.2, RP11-168J18.6, RPL31P52, SPATA24, PPP1R15A, CTB-50L17.2, LGI1, YBX1P10, ZNF746, CHRNG, GAPDHP20, CXorf38,
AC010886.2, RPS24P14, SMG1P2, GCK, GFOD2, RNF10, RPL7L1P3, ZNF34, ICOS, HOATZ, AUH, RRP12, DAOA, SMIM11B, AURKC, MYL12BP3, CEMIP2, MRPL27, SSX2B, SSX13P, SRP54-AS1, RP11-307L3.2, NPIPB9, HNRNPA3P2, GOLGA2P11,
C10orf143, RP11-264F23.1, RP11-409K15.1, YBX1P1, TRAV6, PNLIPRP1, RP1-145M24.1, PPEF1, AMZ2P2, PPP1R16B, PPP4R3B, RXFP4, GAL3ST4, DNAJC5B, SGSM1, PUS1, MKRN3, RAMACL, RP11-561N12.2, NOTCH2P1, TIAM2, CT45A11P, SPATA6, WBP2NL, AL049794.1,
RP11-93O14.1, RP11-693N9.2, PCDHGA8, RP11-298A10.2, TNIK, SPMAP2L, RP11-330L19.1, RPS15P5, AC007969.5, TADA2B, RP11-382N13.4, NLE1, RP11-548H18.2, RBMXP4, PRDM5, RPS19P3, KBTBD2, DNM1P46, SPATA2P1, EPHA8, RP3-509L4.3, RAB33B, XXBAC-BPG248L24.12, RP11-777J24.1, ODC1,
SLC6A16, PFN1P2, ERICH6, GDNF, IGLON5, RSL24D1P1, ISG20L2, ZNF492, GABRA4, FTLP3, ZNF669, YBX1P2, FRG2, PDXDC2P, PPP1R1C, ZNF519P3, GOLGA2P10, RP11-330H6.5, SLC7A5P2, RP11-383G10.3, EIF3EP2, AC079807.3, PLEKHG7, CD40LG, RP11-262D11.2
